skin fibroblast
Homo sapiens, TISSUES (Jensen lab), knowledge channel; confidence from 1 to 5

Identifier: BTO:0001255
Parent terms: is a fibroblast; part of skin
Aspect: BrendaTissueOBO

Genes annotated directly: confidence 4, UniProtKB-RC (21):
EEF1B2 CCL13 ENPP1 TCF4 PLOD2 COL3A1 PCCB BMPR2 PAN3 GALC INSR CFLAR ACAD8 AP3M1 HERPUD1 SLC29A3 GLTP HR EEF1D ZBTB7B LOXL1
